Organism: Arabidopsis thaliana
Source: Gene Ontology annotations
Aspect: biological process
Evidence codes: IBA biological aspect of ancestor; IEA electronic annotation; IEP expression pattern; IGI genetic interaction; IMP mutant phenotype

Genes annotated directly (39):
- RPN12a (regulatory particle non-ATPase 12A): acts upstream of or within, IMP PMID:11826296
- MNP (GATA type zinc finger transcription factor family protein): involved in, IMP PMID:22669825
- CRF3 (cytokinin response factor 3): acts upstream of or within, IMP PMID:16832061 | involved in, IBA
- PID2 (AGC (cAMP-dependent, cGMP-dependent and protein kinase C) kinase family protein): acts upstream of or within, IGI with WAG1, PID, WAG2 PMID:19075219 | involved in, IEA
- CRF5 (cytokinin response factor 5): acts upstream of or within, IMP PMID:16832061 | involved in, IBA
- TRH1 (Potassium transporter family protein): acts upstream of or within, IMP PMID:30037141
- PEN3: involved in, IMP PMID:19648296
- PRL1 (pleiotropic regulatory locus 1): acts upstream of or within, IMP PMID:18223036
- TCP4 (TCP family transcription factor 4): acts upstream of or within, IMP PMID:30914467
- ENP (Phototropic-responsive NPH3 family protein): acts upstream of or within, IGI with PID PMID:16107478
- PID (Protein kinase superfamily protein): acts upstream of or within, IGI with YUC1, YUC4 PMID:18000043; IGI with WAG1, PID2, WAG2 PMID:19075219 | involved in, IGI with PIN1 PMID:15371311; IEA
- AT2G32280 (GPI inositol-deacylase C, putative (DUF1218)): acts upstream of or within, IMP PMID:25149602
- TAR2 (tryptophan aminotransferase related 2): acts upstream of or within, IGI with TAR1, TAA1 PMID:18394997
- ATML1 (Homeobox-leucine zipper family protein / lipid-binding START domain-containing protein): acts upstream of or within, IGI with HDG3 PMID:16778018
- AN3 (SSXT family protein): involved in, IMP PMID:22669825
- WOX8 (WUSCHEL related homeobox 8): acts upstream of or within, IGI with WOX2 PMID:17706632; IMP PMID:22827849
- TAA1 (uncharacterized protein): acts upstream of or within, IGI with TAR1, TAR2 PMID:18394997
- CRF1 (cytokinin response factor 1): acts upstream of or within, IMP PMID:16832061 | involved in, IBA
- PIN1 (Auxin efflux carrier family protein): involved in, IGI with PID PMID:15371311
- CRF2 (cytokinin response factor 2): acts upstream of or within, IMP PMID:16832061 | involved in, IBA
- DRNL (DORNROSCHEN-like protein): acts upstream of or within, IMP PMID:17376809
- TAR1 (tryptophan aminotransferase related 1): acts upstream of or within, IGI with TAA1, TAR2 PMID:18394997
- CRF6 (cytokinin response factor 6): acts upstream of or within, IMP PMID:16832061 | involved in, IBA
- ATDOF4.2 (Dof-type zinc finger domain-containing protein): acts upstream of or within, IMP PMID:23095045
- PDF2: acts upstream of or within, IGI with HDG3 PMID:16778018
- HDG3 (homeodomain GLABROUS 3): acts upstream of or within, IGI with PDF2 PMID:16778018; IGI with ATML1 PMID:16778018
- NSN1 (GTP-binding family protein): involved in, IMP PMID:22058024
- ESR1 (Integrase-type DNA-binding superfamily protein): acts upstream of or within, IMP PMID:17376809
- WAG1 (WAG 1): acts upstream of or within, IGI with PID2, PID, WAG2 PMID:19075219 | involved in, IEA
- INV-E (alkaline/neutral invertase): acts upstream of or within, IMP PMID:20304912
- CDKB1;1 (cyclin-dependent kinase B1;1): acts upstream of or within, IEP PMID:10521519
- WOX2 (WUSCHEL related homeobox 2): acts upstream of or within, IGI with WOX8 PMID:17706632; IMP PMID:22827849
- CUL4 (cullin4): acts upstream of or within, IMP PMID:18223036
- KUP9 (K+ uptake permease 9): acts upstream of or within, IMP PMID:30037141
- ALDH5F1 (aldehyde dehydrogenase 5F1): involved in, IMP PMID:21690177
- AT1G08410 (P-loop containing nucleoside triphosphate hydrolases superfamily protein): acts upstream of or within, IMP PMID:25319368
- CRF4 (cytokinin response factor 4): involved in, IBA
- WAG2 (Protein kinase superfamily protein): acts upstream of or within, IGI with WAG1, PID2, PID PMID:19075219 | involved in, IEA
- AT1G60160 (Potassium transporter family protein): acts upstream of or within, IMP PMID:30037141

Further genes annotated to more specific terms (19):
- DOT5 (C2H2-like zinc finger protein)
- AT4G18570 (Tetratricopeptide repeat (TPR)-like superfamily protein)
- ABCG9 (ABC-2 type transporter family protein)
- NUC-L1 (nucleolin like 1)
- DOT4 (Pentatricopeptide repeat (PPR) superfamily protein)
- OPS (LOW protein: UPF0503-like protein, putative (DUF740))
- LAX2 (uncharacterized protein)
- AN (NAD(P)-binding Rossmann-fold superfamily protein)
- AT5G22720 (F-box/FBD/LRR protein)
- DOT1 (Glycine-rich protein family)
- AT5G19730 (Pectin lyase-like superfamily protein)
- DOT2 (SART-1 family)
- ATHB13 (Homeobox-leucine zipper protein family)
- CVP2 (DNAse I-like superfamily protein)
- DOT3 (Phototropic-responsive NPH3 family protein)
- ABCG11 (white-brown complex-like protein)
- BLI (BLISTER)
- ABCG14 (ATP-binding cassette 14)
- IAA20 (indole-3-acetic acid inducible 20)

GO term: cotyledon development
The process whose specific outcome is the progression of the cotyledon over time, from its formation to the mature structure. The cotyledon is the modified leaf (seed leaf), found as part of the embryo in plant seeds. It is involved in either storage or absorption of food reserves. Dicotyledonous seeds contain two cotyledons, while monocotyledonous seeds contain only one. The cotyledons may appear above ground and show photosynthetic activity in the seedling.
Identifier: GO:0048825
Parent terms: is a embryo development ending in seed dormancy; is a leaf development
Child terms with annotated genes: cotyledon morphogenesis (25)
